Organism: Mus musculus
Source: Gene Ontology annotations
Aspect: biological process
Evidence codes: IBA biological aspect of ancestor; ISO sequence orthology

Genes annotated directly (6):
- Cr2 (complement receptor 2): involved in, IBA
- C4bp (complement component 4 binding protein): involved in, IBA; ISO
- Cr1l (complement C3b/C4b receptor 1 like): involved in, IBA
- Cd46 (CD46 antigen, complement regulatory protein): involved in, IBA
- Zp3r (zona pellucida 3 receptor): involved in, IBA; ISO
- Susd4 (sushi domain containing 4): involved in, ISO

GO term: negative regulation of complement activation, classical pathway
Any process that stops, prevents, or reduces the frequency, rate or extent of complement activation by the classical pathway.
Identifier: GO:0045959
Synonyms: down regulation of complement activation, classical pathway; down-regulation of complement activation, classical pathway; downregulation of complement activation, classical pathway; negative regulation of complement cascade, classical pathway
Parent terms: is a negative regulation of humoral immune response mediated by circulating immunoglobulin; is a regulation of complement activation, classical pathway; is a negative regulation of complement activation
Regulates: negatively regulates complement activation, classical pathway
